# VB8(WBbt:0004629)

Organism: Caenorhabditis elegans
Source: WormEnrichr library Anatomic Associations WormBase 2018
Set type: genes associated with an anatomical structure

Genes (10):
- ace-2 (Carboxylic ester hydrolase)
- bnc-1 (Basonuclin zinc finger protein homolog)
- ceh-12 (Homeobox domain-containing protein;Homeobox protein ceh-12)
- cfi-1 (AT-rich interactive domain-containing protein cfi-1)
- cho-1 (High-affinity choline transporter 1)
- dbl-1 (Protein dbl-1)
- del-1 (Amiloride-sensitive sodium channel subunit alpha;Degenerin del-1)
- pag-3 (Zinc finger protein GFI1 homolog pag-3)
- unc-17 (Vesicular acetylcholine transporter unc-17)
- unc-6 (Netrin unc-6)
